Gene set: Liver failure acute infantile
Species: Homo sapiens
Database: Enrichr library Rare Diseases GeneRIF ARCHS4 Predictions
Set type: genes associated with a disease
Resource: https://www.ncbi.nlm.nih.gov/gene/about-generif

Genes (200):
AHCY, ALYREF, ANAPC1, ARHGAP11A, ATAD3A, BLTP2, BUB1B, C1QBP, CAD, CCAR2, CCDC86, CCNA2, CCT3, CCT4, CCT5, CCT6A, CCT7, CDC20, CDC25A, CDC45, CDC6, CDCA5, CKAP5, CLUH, CNOT1,
CSE1L, CTPS1, DARS2, DAZAP1, DDB1, DDX1, DDX11, DDX21, DDX23, DDX54, DHX37, DHX9, DUS1L, E2F1, EEF2, EIF3B, EIF3C, EIF4B, EIF4G1, ELAC2, ENTR1, EPRS1, ESPL1, ETF1, EXO1,
FANCI, FEN1, FKBP4, FOXM1, FTSJ3, G3BP1, GART, GATAD2A, GCN1, GTF3C1, HASPIN, HCFC1, HDGF, HEATR1, HNRNPAB, HNRNPF, HNRNPL, HNRNPU, HSPA9, HSPD1, HUWE1, IARS1, ILF3, IMPDH2, INCENP,
IPO4, IPO5, IPO7, KDM5C, KHSRP, KIF20A, KIF22, KIF2C, KIFC1, KPNB1, LARP1, LMNB1, LMNB2, LONP1, LRPPRC, LRRC59, MAZ, MCM2, MCM3, MCM4, MCM5, MCM7, MDN1, MRPL37, MTHFD1,
MTHFD2, MTOR, MYBBP1A, MYBL2, NCAPD2, NCAPD3, NCAPG2, NCAPH, NDC1, NEMP1, NME2, NOC2L, NOLC1, NONO, NOP14, NOP2, NPM1, NPM3, NSUN2, NUP153, NUP188, NUP205, NUP210, PA2G4, PABPC4,
PAICS, PARP1, PDCD11, PES1, PFAS, PHB1, PHB2, POLA1, POLD1, POLE, POLRMT, PPM1G, PPRC1, PRC1, PRKDC, PRMT1, PRPF19, PRPF8, PTBP1, PWP2, PYCR1, RAN, RANGAP1, RCC1, RCC2,
RFC3, RP11-22B23.1, RPL12, RPL4, RRP1B, SENP3, SERBP1, SF3B3, SHMT2, SLC1A5, SMG5, SMPD4, SND1, SNRNP200, SNRPB, SPAG5, SRRT, SRSF1, SSRP1, STIP1, SYNCRIP, TARS1, TCOF1, THOP1, TICRR,
TLX2, TMPO, TOMM40, TOPBP1, TPX2, TRAP1, TRIM28, TSR1, TTLL12, TUFM, U2AF2, UBA2, UBTF, URB1, URB2, VARS1, WDR4, WDR5, XPO1, XPO5, XPOT, XRCC5, XRCC6, YARS1, YBX1
